# Nasopharyngeal Cancer

Organism: Homo sapiens
Source: Harmonizome dataset DisGeNET Gene-Disease Associations
Set type: disease
Association: gene-disease associations curated from genetic association studies
Measurement: genetic association by data aggregation from genome-wide association and other genetic association studies

disease cluster belonging to disease group cancer (Genetic Association Database)

Genes (13):
- AKT1 (AKT serine/threonine kinase 1)
- ALB (albumin)
- CD274 (CD274 molecule)
- CDX2 (caudal type homeobox 2)
- ERCC1 (ERCC excision repair 1, endonuclease non-catalytic subunit)
- EZH2 (enhancer of zeste 2 polycomb repressive complex 2 subunit)
- HAVCR2 (hepatitis A virus cellular receptor 2)
- LGALS9 (galectin 9)
- NOX4 (NADPH oxidase 4)
- NPC1 (NPC intracellular cholesterol transporter 1)
- PDK1 (pyruvate dehydrogenase kinase 1)
- TP53 (tumor protein p53)
- TRAF3 (TNF receptor associated factor 3)

Link: https://www.disgenet.org/browser/0/1/0/C4721771
